# non-membrane spanning protein tyrosine phosphatase activity

Organism: Caenorhabditis elegans
Source: Gene Ontology annotations
Aspect: molecular function
Evidence codes: IBA biological aspect of ancestor; IEA electronic annotation

Catalysis of the reaction: non-membrane spanning protein tyrosine phosphate + H2O = non-membrane spanning protein tyrosine + phosphate.

Genes annotated directly (2):
- ptp-2 (Tyrosine-protein phosphatase non-receptor type ptp-2): enables, IBA
- Y94H6A.7 (Low molecular weight phosphotyrosine protein phosphatase): enables, IEA

Identifier: GO:0004726
Parent terms: is a protein tyrosine phosphatase activity
